Organism: Mus musculus (genes given as human orthologs)
Source: Harmonizome dataset MGI Mouse Phenotype Associations 2023
Set type: phenotype
Association: gene-phenotype associations from phenotyping studies of knockout mice
Measurement: association by various assays depending on phenotype

Genes (127):
RANGRF, NRG1, LAT2, MUS81, MTO1, JAM2, MAP3K8, PGLYRP1, CACNA1A, TIGAR, DCLRE1A, IRF1, FYN, IL27RA, BAG5, APOD, RYR1, XPO7, IL23A, RAD54L, NOS1AP, CLEC4M, NFE2L2, MIR451A, SLC5A7,
DOCK2, UIMC1, IL12A, NPY2R, ABCC1, LEMD2, CNR1, CYP2E1, ALG13, RHBDD3, SOCS1, PPARG, B3GNT6, PTGS1, ADH5, ALS2, RBFOX3, AHR, SKIL, PGLYRP2, IL12B, PLCL1, FADS1, SDC4, PARG,
GATM, TPMT, FFAR2, GLP2R, USP38, KCNK2, PNPLA6, CPA3, MECOM, VASN, HGFAC, CDKN1A, ANXA1, IFNG, FOXO3B, YIPF6, UTRN, FPR3, NOD2, PCSK1, MIR144, ABCB6, PGLYRP3, ANG, PTGS2,
FAN1, CRLF2, SRXN1, MUC2, GCLM, IVNS1ABP, ERCC1, ACHE, HPCAL1, OCIAD1, RNF186, VDR, HPR, HTR2C, WWP2, IL6ST, BCHE, TP53INP1, NLRP6, SOD1, FAH, MIR139, FAIM, HTR7, MMP9,
NPAS4, KLK8, ATF6, DUSP1, TIPARP, SLC4A1, RAD54B, TP53, ATP1A3, MBTPS1, IGHG4, MST1R, RGS4, ZNF148, GRM7, TSLP, SIRT2, BRCA1, GNAI2, KIT, PGLYRP4, BLMH, MMP7, LTB, GSTA5,
IP6K2, ING4

Gene set: increased susceptibility to xenobiotic induced morbidity/mortality
decrease in the amount of a compound foreign to living organisms required to cause death or diseased state (Medical Subject Headings)
